Organism: Mus musculus (genes given as human orthologs)
Source: Harmonizome dataset Allen Brain Atlas Adult Mouse Brain Tissue Gene Expression Profiles
Set type: tissue
Association: gene-tissue associations by differential expression of gene across tissues
Measurement: gene expression by in situ hybridization

High expression (791):
TMEM169 PTGER1 BPIFC BCL2 NUPR2 CLDN14 SMIM19 ANKRD9 C3orf62 RECQL KIF3B LOC100129361 TREX2 RRN3 GSC NOP14 TRADD TMEM207 SLC60A2 FERMT3 NAF1 SAXO6 STAR BCAS1 C9orf50
SLC2A9 RGP1 FGD1 FBXL8 KLHL40 WTAP EXOC3L1 CC2D1B RBAK IKBKG GARS1 MUTYH SKA2 TEKT5 C6orf47 ZKSCAN1 NPB MPHOSPH9 MRM1 CAPRIN1 ATP23 NOL9 PPIG GLIS2 MTPAP
NR1H2 CD109 SMIM1 CLCN7 ASXL1 PUS7L ARFGEF2 UBE2C SIX6 ITGA9 PARP2 ZMAT1 INO80D SAR1B CEP290 FAM171A2 PHOSPHO1 SNRPD1 WDR59 WDTC1 FBXO5 ZFAND1 THNSL1 ORC1 SFTPC
DIS3 ECI2 GANC STAM UBL3 TMEM238 MRPS2 SEC14L4 ABCC10 DOK3 KRT73 HELQ ASXL2 TENT5D TSEN15 FMC1 CXCR3 NAXE LRRC75B OARD1 NABP1 NAPB PPL CPEB3 EPC2
GART LPCAT2 NAALAD2 DNAJB14 FGL1 WNK1 NFAT5 PIGO HTRA4 TTC33 HPS6 OCSTAMP OR11A1 C5orf47 FCHSD2 LOC101928761 ZNF146 PMEL MGMT H2AZ1 OSM C10orf88 ATP6V1G3 KCNRG RXFP4
PEMT FBLN7 BRICD5 LYSMD2 CFAP69 RSL1D1 SOWAHD RNMT ZNF646 TJAP1 RWDD1 VPS41 CACNG2 GPR183 EPC1 SIAH2 VAMP8 CDX4 RABGEF1 TNNI1 KIF6 CALHM4 CCR7 PITRM1 PSIP1
CENPL PYROXD1 LSG1 TIMM21 RARRES1 TBC1D2 RBM12 SCRN2 OR51E1 DDX51 TSKS KCNJ10 ITFG1 TOP1MT CCDC126 MFSD8 CHCHD7 MEP1B CPVL CNTNAP1 DEF6 MAGEA11 GHITM DHDDS WDR48
BRS3 ESRP2 TMEM102 PSTPIP2 TMEM126B NCR1 MYO6 CAMK2G LOC390937 POLM HIBCH CIDEC ZC3H8 MORN2 NDUFA10 CCDC68 TGM5 RCBTB1 DMAP1 WAC RALGAPA1 RHOF ZDHHC3 RPP14 N4BP2
GET3 ANO10 MAEA ZNF8 AP1M1 SIK3 PLD1 ITGA2 ARL14EP BCKDHB NARS1 PKN3 BRIX1 PRSS58 FSIP1 C5AR1 MOGS ADPRM FBXO24 MRPS24 ADAD2 CYTH1 ZNF511 MMP2 FANCM
SNRNP25 TTI2 CSNK1D NUFIP2 ST13 TAL2 SEM1 TGM1 ACO2 FDXR EYA4 SMYD4 HERC6 CXXC4 CYP4F2 GPR157 INSR SGO1 TNK2 MRPS11 KLHL6 CFAP276 IL40 C1R TRAF3IP3
KLF12 CCDC181 COX5A MRPL34 ARHGEF6 RUFY1 HCCS ATF1 PEDS1 RFT1 TCF7L1 SHLD2 ACSL6 CAMKMT XKR6 VDAC1 NEK4 RPF1 RTP1 EAF1 SIMC1 MRPL3 PROSER1 SSTR5 FYB2
SCAMP2 UBQLN1 STPG3 RPL7A DMRT3 NECAP1 ATP1B3 DIAPH1 NSD1 MRPL54 MUC5B KHK CCDC85B PER3 NDUFB3 PEBP1 CSNK1G2 ZMYM1 RUVBL2 LRRC26 PAQR9 TDP2 TFIP11 ADAMTS3 SHISAL2B
SMCO2 TMEM86B SECISBP2 CEP295 NAP1L2 HOXC10 VMP1 SOCS5 ZCCHC4 SARNP INTS6L PRIMPOL DCP2 HIKESHI COL4A6 GAL3ST1 HAT1 ZDHHC1 P2RY2 COX11 KIFC3 FMO3 HMGXB4 TNXB SDF2
POMT1 PSME3 ZNF212 DAB2 POR CTLA4 SLC37A4 IRF2BP1 FBXW10 UFM1 ENPEP RPL4 POLR3D DSC1 ARID1A SIGLEC8 ARMCX5 CNOT11 TTC3 MAP7D2 CLMB ARMCX1 IL7 ZC3HAV1L CRYGN
LONP2 ATP9A NIF3L1 CLCN6 C8orf82 GPR34 VSX1 MPC1 ZNF597 PTRH1 ARHGAP10 ATP6V1D SLC35G1 SNX25 OR13G1 GPAT4 LRRC61 ERBB3 MED4 HR PRKAG1 ABCA5 E2F4 ORC3 ELMOD2
ZNF526 NFE2L1 XDH DRC3 PRRX1 TIGD3 WWP1 LIPT2 OR10W1 IFNB1 KLF8 CPM C1orf116 TRNP1 MED20 CCT8L2 BABAM1 LOC646862 ERI2 AGPS TERB2 GGA3 RNF208 IBA57 HSDL1
PRPF8 ZNF266 SLC28A1 RPL14 RIBC1 POLR2F MORC2 CCDC198 PCM1 SLC2A8 GPR39 MYH10 FBXO40 ZNF770 LRR1 WDR81 TMEM232 OOEP SFR1 SLC25A30 AGK PSMD6 ARL2 MAT1A ING3
AP5Z1 ZC3HAV1 UBTD1 PTTG1IP DDX10 SALL2 MREG CPA2 B3GALT5 DHTKD1 GEMIN8 ZNF329 COIL NFKBID DDHD2 LGMN NIPBL TTC9 ITGB1BP2 RASIP1 S100A13 DNAJC15 SLC25A5 TSEN54 ZNF398
TRPV4 DGKI MECR MRAP2 CWF19L2 GPR107 HEPACAM2 NAALADL2 RADX DOK4 KCND1 SCAPER SKP1 LARP7 FANCI CENPC FITM2 FGF12 GBF1 TMEM25 LSM4 PAX8 PFN3 AREG DPP9
FBN1 MRPL37 EIF4E C1orf216 RSAD1 CCDC102A GPR68 KCTD8 CYP27B1 TPRA1 CDX2 SF3B4 ITGAX SYNJ2 RAD1 CDKN2AIP SLC43A3 MAPKAPK5 TREH VSNL1 TBCB DDX19B CAD PPP2R2A MISO1
CST9L SPIRE2 CMPK2 CD70 CCNA2 NDST4 IMP4 GTPBP3 ZNF787 LYSMD1 VPS50 LMO4 SNIP1 ACTR1A KCNK6 IRX2 POLI PEX5L ATG2A CCDC42 ARL4C TMCC2 DUSP28 LGALS3BP HPD
SQSTM1 NUP42 CELSR2 BUD23 ENPP2 LRPPRC NAALADL1 ADAMTSL3 FSD1 SPDYA KNOP1 MVB12B PTP4A1 NDUFB8 KBTBD3 CHD6 MPC2 TTC23 ADAMTS5 PAQR4 PMS2 VTA1 NFASC HSPB2 SCRG1
TRAF1 CCR5 EDEM3 EBAG9 TMEM11 CFAP70 BNIP3 SLC26A9 UFD1 KRT13 SMC6 KLC1 TSC22D3 SYMPK DSCC1 QTRT2 BOLA3 CHRM2 KCNJ11 EIF2A EEF1AKMT2 SPATA21 FBXO7 ADAM23 NIBAN2
CCDC117 ZNF449 KDM3B KLHL26 SVIP UBE2V2 NME1 USP33 GDI2 TEX56P UBN1 CSTF1 PRXL2A WDR7 STK11 MINPP1 GABRA3 DDX56 NDUFA12 THEM6 STAMBP CARF ATP6V1B1 PEX14 OCEL1
CCR3 HEXIM1 LCORL MRPL16 TMEM14C TBC1D10B TIMM8A MARF1 SEC31A PYGO1 TCAF2 TOMM34 TSPAN32 BCHE LIPF DNAJC9 TNKS URGCP SLC10A3 SHROOM4 STXBP1 TMEM230 JAKMIP2 SLAIN1 SLC9A7
ZNF32 GLS2 DGAT1 CISD3 IRAK1BP1 CLIC3 GMPR RPGRIP1L ASAH2 TSEN2 ACKR4 PSMD1 TRIM71 CACNA1S GUK1 UIMC1 ADAM32 DHRS13 ATP5PO ATP5MG JMJD6 PEX10 TTYH2 SPRR3 NDUFB4
LEFTY2 NKAPL POLG2 GSDMA PHPT1 KIF2B APMAP C18orf54 SUGT1 TMEM26 CYREN SCRT2 FAM120B RAB40B PDE12 NT5C1A IQCB1 DIS3L TSLIG3B TSG101 ITGB3BP SMAD6 ATXN3 GPSM1 MYO5C
SSPOP TASL SLC25A41 TMX3 MGAT2 KNTC1 CSNK2B PAFAH1B1 IREB2 FGF18 NCBP1 SGCG PFN2 OGDHL FUNDC1 NSRP1 SLC29A2 ARMC3 POLR1F ZZZ3 TEX35 RPS4Y1 BCAT1 GOLGA1 TCERG1L
HTRA3 INSRR FBXL15 LSM3 ELK4 TPP2 SLC6A4 NR1D2 CDV3 MAP3K6 ABCA2 TRMT10C MIPOL1 TNFAIP3 LOC81691 HMCN1 ITPKC GYS1 LRRC43 PRKAA1 NAT2 ARHGEF18 PLCD4 UEVLD MS4A5
TTC29 RNF157 PAIP2B XAF1 SLC25A33 NPC1 RPL35A PRRT3 KRT5 FCHSD1 PLPP4 ZBTB45 COX6B1 C1orf159 TRPC4AP TAS2R1 DPP8 MTREX NEFL EHMT2 ST8SIA6 GPR18 ZKSCAN2 GNE STEAP1
EXTL2 CFAP107 UACA SPX MBNL1 ERBB2 CHRNG SMCR8 MLEC PDRG1 ACRBP ANGPTL1 CDK8 GIT2 SLC25A25 LMNTD2 CNTN2 ADAM7 CTSE GATA3 MRPS18A EPAS1 GSKIP CLDN2 EDARADD
TMEM147 TCF23 GOLGA4 COQ10A AKAP12 OLFML3 ANGPTL4 ATP6V1G1 GEMIN7 PHF24 ESRRG MVB12A ABHD12 LYAR FAU NPAS3

Low expression (549):
LIX1, FOXF2, SLC12A7, CXCL13, GNG12, CIMIP2B, FOSL1, RTCB, UTP18, EBI3, STARD7, KCNG3, CXorf66, ZNF717, PRPH2, CRIP1, LYPLAL1, DAB1, GSTO2, EIF4ENIF1, POC1A, CYB5R4, SETBP1, AP3B1, HOOK1,
EXOC6, ADAM17, NXPH2, STAB1, CYC1, GPR161, PRR14, NCK2, ASXL3, IL34, RTL4, SLC6A6, UGT2A2, WIPF1, ENOX1, CCL5, WDHD1, RAMP1, COMMD3-BMI1, BCAT2, AP5M1, FLRT3, CCN4, IL13RA1, PARD3,
GPR4, TXLNB, RCVRN, ARID1B, DSG4, SESTD1, ZBTB2, WDR74, LRRC3B, MED7, PLIN2, TSPAN10, CPNE5, VPS33A, PPRC1, ZFP36, FERRY3, PNRC2, PELI1, GDF1, POGLUT2, ARR3, CD79A, DNMT3L, RPP25,
CMKLR2, TOLLIP, PCCA, SAR1A, FBXL16, ZMYND8, CLDN8, FER1L5, RASL11A, NR4A1, NELL2, IFT56, AWAT1, PLOD2, MCM3, TBC1D21, SYT5, AHSG, ANKRD6, CUL4B, YIPF5, CDK5RAP3, LLGL2, TEX38, ADAM10,
C14orf180, RNF186, SLC25A35, ALOX12, OSBPL3, ALG9, C1QTNF2, C11orf91, FBXW4, FCSK, ZCCHC9, CD5L, CDC42EP4, LRRC10, DCDC1, GRIN3B, CASP7, CCSAP, RAG1, EIF2B2, NOB1, SYCE2, PDLIM5, GMEB1, TRIM27,
MANSC1, MICOS10, CNOT6L, CCNY, TENT2, LIPG, TMEM183A, RAMP2, ZIC2, ZNRF1, GTF2A2, OR10P1, SERPINB13, AKAP3, MMP16, HSF2, LHFPL1, PROC, GATA5, LDB1, POPDC1, DNAL4, RRAS2, SOX4, KDM6A,
RGMA, BEX4, NOS3, PCSK1, NBEA, HNRNPD, FBXL19, NEUROG2, GBP5, CASZ1, FCER2, CATSPERZ, TMEM161B, PDE3B, SNAP29, RTP2, NTF3, ATP6V0E2, ACOT8, RANBP1, POU5F2, TRIB3, HNRNPF, UTP15, TFAP2D,
CYBB, TSPAN15, CDC42EP2, SMPD4, YWHAZ, OAF, EHD2, RGL1, NR2C1, GABRB1, PRKAR2B, SELENOK, MAGEB16, CANT1, ZMYM3, ZC2HC1B, DCTN4, KYNU, CD86, SH3RF3, CHODL, TP53RK, GRIK5, TMED1, SDR16C5,
PSAPL1, GUCY1B1, KAT8, PRKX, TOP2B, COL25A1, PTGS2, DPPA4, GAS2L1, CDH11, RASSF7, QPCT, GEMIN4, GLIPR1L2, PDYN, AATF, FBXL6, TMEM38B, MID1, UNG, USP19, RUNX3, TNR, SYTL4, PCDHA2,
VPS28, CYP17A1, EDDM3B, SLC4A1, FOXG1, MAS1, TPH2, DGKG, SLC30A1, EGLN2, WIZ, LY6G6C, SLC33A2, SHMT1, PPP1R27, FERMT1, RAB5C, MMP17, CNTNAP3, DKK2, IL17B, SEC14L2, EMC3, UHRF1, ATP11B,
SARDH, FZD6, CILK1, EEF1B2, LHFPL2, ENC1, RHAG, C20orf141, LRATD1, MAOB, TOE1, XPO1, MYO9B, RXRG, TRAPPC3L, PROX1, TAAR9, RAB11FIP3, SMTNL2, GRIP1, MIS12, DPH6, CNOT3, ACKR2, NFU1,
ERCC1, SNX33, XYLT2, ULBP1, PPP1R7, TMEM185B, ZNF790, SMTN, RBM12B, PRG2, AMACR, PDCD4, ZNF354A, LMNB2, DAGLA, MYOCD, TMEM89, RTN1, LRRC40, HDDC3, ASTN1, LCN6, RTN4RL1, TRPS1, KLF6,
KCNE3, ANKS1B, RHBDF1, BTNL2, FLRT1, PCGF1, IFT54, TGFB1, ANKS4B, CACNA1D, POMGNT2, MICAL1, CRYL1, TRPM6, FAM117B, SYT9, KCNT2, LAMA4, ACER1, MALT1, DDIAS, FANCL, CRY2, RAB1A, SPNS3,
MAST3, E2F3, INO80, ANXA13, HPCAL4, PNLIPRP2, RMDN1, TGFB1I1, KRABD3, CATSPERG, VANGL2, VAX1, MRPL1, GSE1, CEP68, MACROH2A1, KRT23, LGR6, MED1, MDM4, DKKL1, ANKRD65, PIGY, KRI1, CLCN1,
GJB4, GPRIN1, CSF3R, SLX9, STX5, CPN1, DCTN6, VPS11, ERG, TTLL4, MFSD2A, CLNK, PSMB8, TAFA3, TTLL3, WASF1, AARSD1, SSX2IP, HNMT, TIAM1, RAB26, SLC9A5, KCTD21, SHH, SYNPO,
CRIM1, PRKCG, KAT14, FAM53A, SCML4, TMEM64, CDK5R1, SRSF3, PPA2, PAMR1, ABL2, FOXP4, NEDD8, OR52D1, ATXN7L1, CARD6, GOT1L1, SPINT1, SAG, NLGN2, MYBPH, CEBPA, CNGA4, THAP1, PRR12,
BTBD3, CACNB3, NTSR2, UNC5D, ESF1, SPATA2, MICU2, IGSF6, LRRC8D, SNRNP70, SERPINA11, CTSA, PDE4B, BCL3, MEIS3, FJX1, TRIB1, CRNKL1, GOLGA2, HINT2, PLAC1, USP1, GRHL2, TSPAN31, C10orf71,
BCL9, GFPT2, SLC2A4, DBN1, ADCY4, MCFD2, SLC35F1, FAM76A, ARHGAP21, SPATA24, PRELID1, HOXA7, LURAP1, ABHD14A, GTF3A, RIN1, HERC1, DEUP1, CEBPD, AHCTF1, NANP, LGI4, KCNQ5, PTP4A3, OR13C8,
GADD45G, ERP44, CRYZL1, PIP5K1B, TBC1D13, ZPR1, CDH9, KLHL20, RBP4, MN1, CRAT, LSM6, C19orf44, IQGAP2, GSX1, ADCY6, ZBTB17, DHFR, IL10RB, PGF, PLEKHM1, MYOD1, NSD3, RPL30, ANAPC16,
LSM10, AMT, KNL1, RETREG2, RHBDL1, ACTR1B, PCDH18, PHF2, CRTC2, SOX12, MPO, TMEM164, ZW10, TRPC6, ALOXE3, ZNF267, LIMA1, EFCAB11, PEX26, RNF10, ZDHHC18, FXYD1, MTA1, SERPINA1, RNF144A,
CYTIP, TIAL1, OSBPL2, BCDIN3D, DSC2, APOL6, RPS3, SPATS2, CAPN10, DRC10, CSHL1, LTK, IL24, CCL11, SLC16A10, FOS, EVC, TMEM220, NDUFB10, OPN1LW, DEPDC7, TMA7, MPEG1, SLC36A2, ZDHHC7,
ZNF263, ACSL4, MIOX, CHAC1, CCNK, MBD6, TIPE3, C19orf47, EFHB, GSTM1, SH3YL1, TTLL6, SLTM, EXT2, TRIM39, MTMR9, DCAF7, RBM4B, BPIFB4, REG3G, F3, OCIAD2, CASP2, EDC4

Gene list: Nucleus x
